# 5-Phenyl-1,3-oxazinane-2,4-dione

Organism: Homo sapiens
Source: Harmonizome dataset HMDB Metabolites of Enzymes
Set type: metabolite
Association: protein-metabolite associations by manual literature curation
Measurement: association by literature curation

A benzene that has formula C10H9NO3. (Chemical Entities of Biological Interest Ontology, CHEBI_80594)

Genes (7):
- ADH1C (alcohol dehydrogenase 1C (class I), gamma polypeptide)
- ADH1A (alcohol dehydrogenase 1A (class I), alpha polypeptide)
- ADH4 (alcohol dehydrogenase 4 (class II), pi polypeptide)
- ADH6 (alcohol dehydrogenase 6 (class V))
- ADH5 (alcohol dehydrogenase 5 (class III), chi polypeptide)
- ADH7 (alcohol dehydrogenase 7 (class IV), mu or sigma polypeptide)
- ADH1B (alcohol dehydrogenase 1B (class I), beta polypeptide)

Link: http://www.hmdb.ca/metabolites/HMDB60400
